Urinary bladder wall hypertrophy
Homo sapiens, Human Phenotype Ontology gene annotations

Increase in thickness of the wall of the urinary bladder. This finding may be seen in conditions such as bladder outlet obstruction and may be accompanied by increased trabeculation of the bladder wall musculature.

Identifier: HP:0008635
Synonyms: Hypertrophic urinary bladder; Hypertrophy of the urinary bladder wall; Urinary bladder wall thickening
Parent terms: is a Abnormal bladder morphology

Genes with this phenotype in their diseases (1):
- PIGN (phosphatidylinositol glycan anchor biosynthesis class N): Multiple congenital anomalies-hypotonia-seizures syndrome (ORPHA:280633, occasional)
